Organism: Rattus norvegicus
Source: miEAA, miRWalk GO mature

microRNAs (1):
- rno-miR-132-3p

microRNA set: GO0048511 rhythmic process
